DNA content increased during vegetative growth
Schizosaccharomyces pombe, PomBase single-locus phenotype annotations

A cell phenotype observed in the vegetative growth phase of the life cycle in which the total amount of DNA in a cell is greater than normal.

Identifier: FYPO:0000158
Synonyms: increased DNA content during vegetative growth; increased DNA level during vegetative growth
Parent terms: is a increased level of substance in cell during vegetative growth; is a DNA content increased; is a altered DNA level during vegetative growth
Child terms with annotated genes: increased cellular mtDNA level (1)

Genes whose perturbation gives this phenotype (23):
- rpn12 (proteasome regulatory particle lid subunit RPN12): rpn12delta (deletion, Flow cytometry data) PMID:8621436; mts3-1 (unknown, Not assayed or wild type, Flow cytometry data) PMID:8621436
- mal3 (microtubule-binding protein Mal3): mal3(1-241) (partial_amino_acid_deletion, Overexpression, Flow cytometry data) PMID:32441227; mal3-Q89R (amino_acid_mutation, Overexpression, Flow cytometry data) PMID:32441227; mal3+ (wild_type, Overexpression, Flow cytometry data) PMID:32441227
- eso1 (mitotic cohesin N-acetyltransferase/DNA polymerase eta Eso1 fusion protein): eso1-G799D (amino_acid_mutation, Not assayed or wild type, microscopy) PMID:10779336
- abp2 (ARS-binding protein Abp2): abp2delta (deletion, Flow cytometry data) PMID:9488484
- cdc14 (SIN component Cdc14): cdc14-118 (amino_acid_mutation, Not assayed or wild type, Flow cytometry data) PMID:8334307
- orc4 (origin recognition complex subunit Orc4): orc4+ (wild_type, Overexpression, Flow cytometry data) PMID:10077566; orc4deltaN (partial_amino_acid_deletion, Overexpression, Flow cytometry data) PMID:10077566
- rum1 (CDK inhibitor Rum1): rum1-T58A,T62A (amino_acid_mutation, Not assayed or wild type, Flow cytometry data) PMID:9430640
- cdc18 (MCM loader): cdc18-55-135 (partial_amino_acid_deletion, Overexpression, Flow cytometry data) PMID:10589835; cdc18+ (wild_type, Overexpression, Flow cytometry data) PMID:10589835; cdc18+ (wild_type, Overexpression, Flow cytometry data) PMID:11937031
- noc3 (Noc2p-Noc3p complex subunit Noc3): noc3-IIPGY-271-AAAAA (amino_acid_mutation, Not assayed or wild type, Flow cytometry data) PMID:18606828
- rho1 (Rho family GTPase Rho1): rho1-G15V (amino_acid_mutation, Overexpression, Flow cytometry data) PMID:8887550
- spp2 (DNA primase large subunit Spp2): spp2-8 (unknown, Not assayed or wild type, Flow cytometry data) PMID:11027257
- tel2 (TTT co-chaperone complex LRR repeat subunit Tel2): tel2-C307Y (amino_acid_mutation, Not assayed or wild type, Flow cytometry data) PMID:31332096
- cut8 (nuclear proteasome tethering factor Cut8): cut8-563 (amino_acid_mutation, Not assayed or wild type, Flow cytometry data) PMID:8065367
- pop1 (cullin 1 adaptor protein Pop1): pop1-364 (unknown, Not assayed or wild type, Flow cytometry data) PMID:9203581; pop1delta (deletion, Flow cytometry data) PMID:9203581; pop1delta (deletion, Flow cytometry data) PMID:20547592
- mpg1 (mannose-1-phosphate guanyltransferase Mpg1): mpg1+ (wild_type, Knockdown, Flow cytometry data) PMID:22416758
- rad54 (DNA repair protein): rad54delta (deletion, Flow cytometry data) PMID:8834792
- liz1 (plasma membrane pantothenate transmembrane transporter Liz1): liz1delta (deletion, Flow cytometry data) PMID:15075270
- pab1 (serine/threonine protein phosphatase PP2A regulatory subunit B-55 Pab1): ret1-4 (partial_amino_acid_deletion, Not assayed or wild type, Flow cytometry data) PMID:7845361
- dss1 (proteasome regulatory particle lid subunit Dss1): dss1delta (deletion, Flow cytometry data) PMID:10373512
- alp21 (tubulin-specific chaperone cofactor E): alp21delta (deletion, Flow cytometry data) PMID:10341216
- rad55 (DNA recombination mediator, RecA family ATPase Rad55/Rhp55): rad55delta (deletion, Flow cytometry data) PMID:10430583
- bgs1 (primary septum and spore wall linear 1,3-beta-glucan synthase catalytic subunit Bgs1): cps1-N12 (unknown, Not assayed or wild type, Flow cytometry data) PMID:10503548
- res1 (MBF transcription factor complex subunit Res1): res1+ (wild_type, Overexpression, Flow cytometry data) PMID:7739540

Further genes annotated to more specific terms (1):
shy1
